Disease: cardioencephalomyopathy, fatal infantile, due to cytochrome c oxidase deficiency 3
Species: Homo sapiens
Database: GenCC gene-disease validity submissions
Identifier: MONDO:0014667

Genes (1):
- COA5 (cytochrome c oxidase assembly factor 5): limited (unknown, Labcorp Genetics (formerly Invitae)) PMID:616500 PMID:1923428; limited (autosomal recessive, G2P)
